Marfan Lipodystrophy Syndrome
Homo sapiens, Rat Genome Database disease ontology annotations

A syndrome characterized by congenital lipodystrophy, premature birth with an accelerated linear growth disproportionate to weight gain, and progeroid appearance with distinct facial features, including proptosis, downslanting palpebral fissures, and retrognathia. (OMIM)

Identifier: DOID:9005492
Synonyms: MARFANOID-PROGEROID-LIPODYSTROPHY SYNDROME; MARFANOID-PROGEROID SYNDROME; MARFAN-PROGEROID-LIPODYSTROPHY SYNDROME; MFLS; PROGEROID AND MARFANOID ASPECT-LIPODYSTROPHY SYNDROME
Parent terms: is a Marfan syndrome; is a lipodystrophy
Evidence codes: IAGP association of genotype and phenotype

Genes annotated directly (1):
- FBN1 (fibrillin 1): IAGP from ClinVar; IAGP from OMIM; IAGP from ClinVar PMID:10464652; 28 more
